Relations of Homo sapiens PCDH15 in curated interaction databases, through Pathway Commons

PCDH15 interacts with NANOG (BioGRID) [PMID 26687479]; NUDCD1 (IntAct) [PMID 29021621]; POU5F1 (BioGRID) [PMID 26687479].